abnormal platelet activation
Mus musculus (genes given as human orthologs), Harmonizome dataset MPO Gene-Phenotype Associations

anomaly in the series of progressive, overlapping events triggered by exposure of platelets to signals from subendothelial tissue, including shape change, adhesiveness, aggregation, and release reactions; when carried through to completion, these events lead to the formation of a stable hemostatic plug (Mammalian Phenotype Ontology, MP_0006298)

Link: http://www.informatics.jax.org/searches/Phat.cgi?id=MP:0006298
Set type: phenotype
Association: gene-phenotype associations from phenotyping studies of knockout mice
Measurement: association by various assays depending on phenotype

Genes (72):
CD40, ITGA2B, TEC, ANXA7, BLOC1S5, ALOX12, AP3B1, NBEAL2, GDF15, SEPTIN5, PIK3CD, RAB27B, FERMT3, VASP, PTGS2, ENTPD1, FGA, BLOC1S6, FADS2, ITGB3, GNAQ, SVIL, CLEC1B, TBXAS1, PTPN9,
CAPN1, GUCY1A1, VTN, VAMP8, NOS2, F2, MPIG6B, TREML1, HPS3, RAP1B, CLIC1, FGG, P2RY1, ITGA2, PLEK, PDLIM1, MERTK, PLCG2, PLD1, VPS33A, GUCY1B1, INPP5D, STIM1, VWF, TBXA2R,
RANBP10, FCER1G, RASGRP2, P2RY12, LAT, ABCG5, BLOC1S4, CD40LG, DTNBP1, RAB27A, PIK3CB, LCP2, SERPIND1, ADORA2A, AP3D1, ADAMTS13, ORAI1, GPX3, PRKCQ, PIK3CG, GAS6, GNAZ
